# Adenine and hypoxanthine salvage pathway

Organism: Mus musculus
Source: PANTHER Pathway, Enrichment Map gene sets
Note: members projected from human orthologs

Genes (5):
- Pnp (purine-nucleoside phosphorylase)
- Hprt1 (hypoxanthine phosphoribosyltransferase 1)
- Xdh (xanthine dehydrogenase)
- Ada (adenosine deaminase)
- Aprt (adenine phosphoribosyl transferase)

Identifier: P02723
